Gene set: Human T-cell leukemia virus type I Pr55 (gene: gag)
Species: Homo sapiens
Database: Enrichr library Virus-Host PPI P-HIPSTer 2020
Set type: human proteins that interact, or are predicted to interact, with a virus or viral protein
Resource: http://phipster.org/

Genes (24):
- TERF2 (telomeric repeat binding factor 2)
- STAT1 (signal transducer and activator of transcription 1)
- ATM (ATM serine/threonine kinase)
- CUL3 (cullin 3)
- BAG3 (BAG cochaperone 3)
- APP (amyloid beta precursor protein)
- YWHAB (tyrosine 3-monooxygenase/tryptophan 5-monooxygenase activation protein beta)
- SRC (SRC proto-oncogene, non-receptor tyrosine kinase)
- STAT3 (signal transducer and activator of transcription 3)
- YWHAQ (tyrosine 3-monooxygenase/tryptophan 5-monooxygenase activation protein theta)
- TSG101 (tumor susceptibility 101)
- YWHAZ (tyrosine 3-monooxygenase/tryptophan 5-monooxygenase activation protein zeta)
- TERF1 (telomeric repeat binding factor 1)
- UBD (ubiquitin like modifier D)
- YWHAH (tyrosine 3-monooxygenase/tryptophan 5-monooxygenase activation protein eta)
- BRCA1 (BRCA1 DNA repair associated)
- PLS3 (plastin 3)
- NPM1 (nucleophosmin 1)
- GRB2 (growth factor receptor bound protein 2)
- YWHAG (tyrosine 3-monooxygenase/tryptophan 5-monooxygenase activation protein gamma)
- YWHAE (tyrosine 3-monooxygenase/tryptophan 5-monooxygenase activation protein epsilon)
- ESR1 (estrogen receptor 1)
- SFN (stratifin)
- NEDD4 (NEDD4 E3 ubiquitin protein ligase)
